# normal glutamate dehydrogenase (NAD+) activity

Organism: Schizosaccharomyces pombe
Source: PomBase single-locus phenotype annotations

A molecular function phenotype in which the observed rate of glutamate dehydrogenase activity using NAD+ as a cofactor is normal (i.e. indistinguishable from wild type).

Genes whose perturbation gives this phenotype (2):
- pdb1 (pyruvate dehydrogenase e1 component beta subunit Pdb1): agg1-32 (unknown, Enzyme assay data) PMID:7851743
- gdh1 (NADP-specific glutamate dehydrogenase Gdh1): gdh1delta (deletion, Enzyme assay data) PMID:28982178

Identifier: FYPO:0000981
Synonyms: normal NAD-GDH activity
Parent terms: is a normal catalytic activity
